# Fungemia

Organism: Homo sapiens
Source: Rat Genome Database disease ontology annotations
Evidence codes: ISO sequence orthology

The presence of fungi circulating in the blood. Opportunistic fungal sepsis is seen most often in immunosuppressed patients with severe neutropenia or in postoperative patients with intravenous catheters and usually follows prolonged antibiotic therapy.

Genes annotated directly (2):
- CD274 (CD274 molecule): treatment, ISO PMID:23663657
- PDCD1 (programmed cell death 1): ISO PMID:23663657 | treatment, ISO PMID:23663657

Further genes annotated to more specific terms (2):
- EPHB2 (EPH receptor B2)
- CD1D (CD1d molecule)

Identifier: DOID:9001228
Synonyms: Fungemias
Parent terms: is a systemic mycosis; is a Sepsis; is a Invasive Fungal Infections
Child terms with annotated genes: Candidemia (2)
